Gene list: CDKN2C
Species: Homo sapiens
Database: Enrichr library BioPlex 2017
Set type: proteins that physically interact with the named protein or belong to its complex
Resource: http://bioplex.hms.harvard.edu/

Genes (12):
ANKRD44, AVP, CCND1, CCND3, CDA, CDK4, CDK6, COL20A1, GAS2L1, PROSER2, PYM1, SLX1A
